Compounds and their targets, Probes & Drugs
Organism: Homo sapiens
Each line gives the genes, then the name.

SCN9A (biochemical pActivity 6.92; cellular pActivity 6.92); SCN5A (biochemical pActivity 7.52; cellular pActivity 7.52) -> PD190503
SCN9A (biochemical pActivity 6.92; cellular pActivity 7.72) -> PD190831
SCN9A (biochemical pActivity 6.93; cellular pActivity 6.93) -> PD191539
SCN9A (biochemical pActivity 6.94) -> PD190039
SCN9A (biochemical pActivity 6.94; cellular pActivity 6.94) -> PD191658
SCN9A (biochemical pActivity 6.94; cellular pActivity 6.94) -> PD192406
SCN9A (biochemical pActivity 6.95) -> PD189691
SCN9A (biochemical pActivity 6.95) -> PD189957
SCN9A (biochemical pActivity 6.96) -> PD190155
SCN9A (biochemical pActivity 6.96) -> PD190538
SCN9A (biochemical pActivity 6.96) -> PD190571
SCN9A (biochemical pActivity 6.96) -> PD190572
SCN9A (biochemical pActivity 6.96) -> PD190808
SCN9A (biochemical pActivity 6.96) -> PD190809
SCN9A (biochemical pActivity 6.96) -> PD190946
SCN9A (biochemical pActivity 6.96) -> PD190947
SCN9A (biochemical pActivity 6.96) -> PD190948
SCN9A (biochemical pActivity 6.96) -> PD191081
SCN9A (biochemical pActivity 6.96) -> PD191207
SCN9A (biochemical pActivity 6.96) -> PD191315
SCN9A (biochemical pActivity 6.96) -> PD191430
SCN9A (biochemical pActivity 6.96; cellular pActivity 6.96) -> PD189852
SCN9A (biochemical pActivity 6.96; cellular pActivity 6.96) -> PD190093
SCN9A (biochemical pActivity 6.97) -> PD189530
SCN9A (biochemical pActivity 6.97) -> PD190045
SCN9A (biochemical pActivity 6.97); SCN10A (biochemical pActivity 6.1) -> PD190033
SCN9A (biochemical pActivity 6.97); SCN5A (biochemical pActivity 5.86) -> PD192025
SCN9A (biochemical pActivity 6.97; cellular pActivity 6.97) -> PD189477
SCN9A (biochemical pActivity 6.99; cellular pActivity 6.99) -> PD188999
SCN9A (biochemical pActivity 6.99; cellular pActivity 6.99) -> PD190515
SCN9A (biochemical pActivity 6.99; cellular pActivity 6.99) -> PD191535
SCN9A (biochemical pActivity 6.99; cellular pActivity 6.99); SCN5A (biochemical pActivity 6.28; cellular pActivity 6.29) -> PD191832
SCN9A (biochemical pActivity 6.9; cellular pActivity 6.9) -> PD190359
SCN9A (biochemical pActivity 7.0) -> PD190209
SCN9A (biochemical pActivity 7.0) -> PD190570
SCN9A (biochemical pActivity 7.0) -> PD190684
SCN9A (biochemical pActivity 7.0) -> PD190807
SCN9A (biochemical pActivity 7.0) -> PD190814
SCN9A (biochemical pActivity 7.0) -> PD190816
SCN9A (biochemical pActivity 7.0) -> PD190944
